# PMC9995587-fnagi-15-1072184.nxml--Up-regulated

Organism: Homo sapiens
Source: Enrichr library Rummagene signatures
Set type: gene sets mined from supplementary tables of open-access papers
Resource: https://rummagene.com/

Labelled up (11):
BLTP3B, DYNC1H1, EBP, EZH2, FBLIM1, L3MBTL1, LRRC28, PLN, PVALB, RNMT, SLC44A5

Study: PMC9995587
